microRNA set: wound healing
Species: Mus musculus
Database: miEAA, miRPathDB GO Biological process mature

microRNAs (7):
mmu-miR-125b-2-3p mmu-miR-148a-3p mmu-miR-148b-3p mmu-miR-152-3p mmu-miR-1905 mmu-miR-1960 mmu-miR-201-5p
